Organism: Homo sapiens
Source: miEAA, NPInter precursor

microRNAs (3):
hsa-mir-191, hsa-mir-598, hsa-mir-320a

microRNA set: BCOR
